Relations of Homo sapiens ACSM2B in curated interaction databases, through Pathway Commons

ACSM2B interacts with ACSM2A (BioGRID) [PMID 33961781]; ESR2 (IntAct) [PMID 21182203]; HSPA8 (BioGRID) [PMID 33961781]; MAGEA11 (IntAct/BioGRID) [PMID 32296183].